mmu-miR-335-3p
Mus musculus, RegNetwork

Targets (495):
Rfx7 Bcor Map3k20 Lmod2 Kat2b Shh Orc5 Rpusd4 Fam131b Aasdhppt Zcchc13 Cfap95 Cd200r1 Epha7 Rasl10a Ncoa5 Lrp2 Pde1a Sptssa Vcan Fat3 Pik3r1 Sfxn1 Arhgef9 Insig2
Fmr1 Itga8 Ncoa2 Pcdh20 Zfhx4 Cul1 Muc19 Fut4 Ttc21b Neurod6 Pp2d1 Pex12 Rusc2 Hibch Pds5b Ippk Akap9 Ap3s1 Rap2a Npepps Mbnl1 Nlrp5 Ppp1r12a Mccc2 Sbds
Mtmr4 Otor Syncrip Rbbp7 Agmo Msi2 C1galt1 Edem3 Strap Lrif1 Tm2d2 Dscaml1 Lrriq4 Pakap Otud4 Zbtb18 Camta1 Tex261 Ndc1 Prr13 Tm9sf3 Ank1 Lmo4 Sgcb Tmed4
Fubp1 Runx1t1 Gys1 Eftud2 Snx3 Immt Snx13 Mafb Pou3f3 Itgb1bp1 Tmsb10 Gzmn Chd9 AK129341 Tmc1 Gpr85 Pcdh10 Yipf6 Arfgef2 Mob4 Cct4 Tial1 Glipr1l2 Dcaf7 Gabra3
Peak1 Tceal9 Ankrd44 Hipk1 Elmo2 Igf1 Tspan1 Napg Ski Scyl2 Tmem237 Fbxl4 Cib4 Gm10128 Acbd5 Sparc Rexo5 Ddx1 Rictor D030056L22Rik Ttc13 Gm6878 Cplane1 Erc2 Lrrtm1
Plppr1 Bcl11b Mgp Frmd4a Crhbp Stim2 Atp6v1b2 Pcdha11 Psmd10 Pus3 Plxna2 Cpe Cbx3 Gosr1 1810055G02Rik Nras Bmx B3gnt1 Mtor Dclre1c Nkrf Pdik1l Rock2 Ctdspl2 Fgf18
Bmi1 Atl2 Greb1 Sema3a Pbrm1 Hsf5 Dyrk1a Rag1 Sbspon Enox2 Ccdc190 Kcnc2 Tmeff2 Cep15 Arl15 Dop1b Tasor Tcf12 Gga1 Ccdc47 Cited2 Col4a1 Ube2q1 Neurog1 Cdk13
5430402E10Rik Hnrnpa3 Col8a1 Glcci1 Skil Optc Pcdha10 Ccdc18 Cdc73 Pax8 Tnc Agps Rpgrip1l Zzz3 Usp25 Arhgap44 Apool Parva Pkhd1 Nol4 Wdr44 Ctsf Zfp449 Iqgap2 B4galt4
Mbtd1 Slco5a1 Qki Tmem154 Ambra1 Zpld1 Bcl11a Stc1 Sp8 Rraga Chchd7 Zfp36l1 Crebrf Camk2d Nectin3 Dach1 Atp1b4 Aff4 Ppm1b Clint1 Pde1c Hmgn2 Slc71a2 Nr1i3 Pmepa1
Sema7a Megf10 Ube2j1 Pak1 Magi1 Cep350 Pcdhac2 Cdc50a Gpr180 Ppig Jcad Sarnp Nr2f2 Npas3 Ftdc1 Otud7a Rffl Cdc37l1 Ankrd68 Ms4a6d Arpp21 Cxcl17 Tshz1 Ghr Edil3
Ggh Htr2c Lingo1 Nfia 2010106E10Rik Clip4 Tnk1 Spp2 Atp5mc3 Zfp36l2 Zbtb41 Celf2 Nr2f6 Parp8 Luc7l3 Cytl1 Catsper2 Mtm1 Cpeb1 Zfp655 Cyfip2 Smgc Slc17a3 Odc1 Fam110b
Spmip11 Ermn Zmat1 Zbtb10 Toe1 Slc9a2 Nlrp4a Cab39 Vdac2 Hdgf Nsd2 Fam117b Ptx3 Dcun1d4 Pcdha12 Amtn Hesx1 Ndst3 Kansl1 Prokr2 Slc9a6 Dab1 Ppil1 Tmem255a Hmga2
Cnksr2 Gabrb3 Pcmtd1 Abhd5 Arid4b Nr3c1 Nppc Cdc42 Zbtb7a Ank2 Lsamp Sec61a2 Tnrc6a Vwf Cavin4 Zfp354a Lrrc40 Tmem33 Wrnip1 Plekhh2 Tardbp Ddx3x Uba3 Cyria Vkorc1l1
Adcyap1 Foxp1 Mycn Ing2 Braf Mark3 Rlim Eml4 Eif4e3 Dock4 Rnd3 Ythdf3 Adgrg2 Tead1 Nhp2 Usp15 Dtd1 Ryr2 Mef2d Acnat2 Zfp300 Ccdc25 Tiam1 Ptgfrn Eya3
Mtmr2 Scn8a Dpyd Tbc1d9 Rsrc2 Psd3 Lhx9 Slc9c1 Scgb3a2 Med1 Eif3m Tanc1 Spmip4 Per3 Abcg3 Tmem106b Fstl4 Rtkn Leng1 Cadm2 Tcf4 Prrx1 Slitrk1 Abhd17b Mtus2
Elavl2 Srsf10 Slc25a17 Kpnb1 Hnrnpul2 Tet3 Vwc2l Zc3h11d Cfap36 Rad23b Smr3a Ubr5 Sh2d1a Nr3c2 Rnf14 Pdzd2 Cdk7 Fbxo7 Rnf17 Brd1 Per1 Adamts17 Nrxn3 Rab1 Ntaq1
Ube4a Ppp2r2a Brcc3 Hivep1 Cd1d2 Pdpk1 Hycc2 Kif13a Cacna2d1 Lcorl Cnot2 Gtf2ird1 Zfp451 Chmp4c Them4 Slc38a6 Gfra1 Trps1 Nckap1l Dcun1d1 Spa17 Plekhm3 Lrrn3 Mcf2 Ro60
Cdk14 Med13 Fzd5 Mga Nfib Tmem135 Rnf2 Phf8 Flrt3 Stxbp5 Tmem216 Rgp1 Smo Rnf145 Rab19 Pcdhac1 Arhgap17 Qsox2 Crebzf Fastkd3 Bag1 Mex3a Vps50 Zic3 Cenpi
Atp6v1g1 Taok1 Galnt1 Plet1 Acp1 Fntb Tnrc6b Retnlb Etf1 Lyar Atp7a Gabpb1 Pik3ca Pcdha9 Zfx Pcyox1l Prss40 Gabrg2 Rnf13 Thrap3 Mtcp1 Fos Galnt18 Nit1 Rc3h2
Med8 Eaf1 Poglut1 Sybu Acyp2 Hecw1 Cntn1 Gspt1 Kras Vps37d Hcrtr2 Txlng Zfp800 Stag1 Cfl2 Tceal1 1700016H13Rik Polr3k Slc25a13 Aff1
